# Focal tonic seizure

Organism: Homo sapiens
Source: Human Phenotype Ontology gene annotations

A type of focal motor seizure characterized by sustained increase in muscle contraction, lasting a few seconds to minutes.

Genes with this phenotype in their diseases (40):
- AKT3 (AKT serine/threonine kinase 3): Hemimegalencephaly (ORPHA:99802, occasional)
- ARX (aristaless related homeobox): Early infantile developmental and epileptic encephalopathy (ORPHA:1934, frequent)
- CACNA1A (calcium voltage-gated channel subunit alpha1 A): developmental and epileptic encephalopathy, 42 (OMIM:617106, 1/5)
- CACNA1E (calcium voltage-gated channel subunit alpha1 E): Early infantile developmental and epileptic encephalopathy (ORPHA:1934, frequent)
- CASK (calcium/calmodulin dependent serine protein kinase): Early infantile developmental and epileptic encephalopathy (ORPHA:1934, frequent)
- CDKL5 (cyclin dependent kinase like 5): Early infantile developmental and epileptic encephalopathy (ORPHA:1934, frequent)
- CLCN4 (Cl-/H+ antiporter 4): CLCN4-related X-linked intellectual disability syndrome (ORPHA:485350, occasional)
- DMXL2 (Dmx like 2): Early infantile developmental and epileptic encephalopathy (ORPHA:1934, frequent)
- EN1 (engrailed homeobox 1): ENDOVE SYNDROME, LIMB-BRAIN TYPE (OMIM:619218, 1/1)
- GNAO1 (G protein subunit alpha o1): developmental and epileptic encephalopathy, 17 (OMIM:615473, 1/4); Early infantile developmental and epileptic encephalopathy (ORPHA:1934, frequent)
- GRIA3 (glutamate ionotropic receptor AMPA type subunit 3): syndromic X-linked intellectual disability 94 (OMIM:300699, 1/1)
- GRIN1 (glutamate ionotropic receptor NMDA type subunit 1): Early infantile developmental and epileptic encephalopathy (ORPHA:1934, frequent)
- GRM7 (glutamate metabotropic receptor 7): Early infantile developmental and epileptic encephalopathy (ORPHA:1934, frequent)
- KCNA1 (potassium voltage-gated channel subfamily A member 1): Early infantile developmental and epileptic encephalopathy (ORPHA:1934, frequent)
- KCNH5 (potassium voltage-gated channel subfamily H member 5): developmental and epileptic encephalopathy 112 (OMIM:620537, 2/17)
- KCNQ2 (potassium voltage-gated channel subfamily Q member 2): Self-limited neonatal epilepsy (ORPHA:1949, very frequent); Self-limited infantile epilepsy (ORPHA:306, frequent)
- KCNQ3 (potassium voltage-gated channel subfamily Q member 3): Self-limited neonatal epilepsy (ORPHA:1949, very frequent); Self-limited infantile epilepsy (ORPHA:306, frequent)
- KCNT1 (potassium sodium-activated channel subfamily T member 1): developmental and epileptic encephalopathy, 14 (OMIM:614959, 3/5)
- LGI1 (leucine rich glioma inactivated 1): Early infantile developmental and epileptic encephalopathy (ORPHA:1934, frequent)
- MTOR (mechanistic target of rapamycin kinase): Hemimegalencephaly (ORPHA:99802, occasional)
- NEUROD2 (neuronal differentiation 2): Early infantile developmental and epileptic encephalopathy (ORPHA:1934, frequent)
- NGLY1 (N-glycanase 1): Alacrimia-choreoathetosis-liver dysfunction syndrome (ORPHA:404454, occasional)
- PACS2 (phosphofurin acidic cluster sorting protein 2): developmental and epileptic encephalopathy, 66 (OMIM:618067, 2/13)
- PIGP (phosphatidylinositol glycan anchor biosynthesis class P): Early infantile developmental and epileptic encephalopathy (ORPHA:1934, frequent)
- PIGQ (phosphatidylinositol glycan anchor biosynthesis class Q): Early infantile developmental and epileptic encephalopathy (ORPHA:1934, frequent)
- PIK3CA (phosphatidylinositol-4,5-bisphosphate 3-kinase catalytic subunit alpha): Hemimegalencephaly (ORPHA:99802, occasional)
- PNKP (polynucleotide kinase 3'-phosphatase): Early infantile developmental and epileptic encephalopathy (ORPHA:1934, frequent)
- PRRT2 (proline rich transmembrane protein 2): Self-limited infantile epilepsy (ORPHA:306, frequent)
- PURA (purine rich element binding protein A): Severe neonatal hypotonia-seizures-encephalopathy syndrome due to 5q31.3 microdeletion (ORPHA:314655, occasional)
- RHOBTB2 (Rho related BTB domain containing 2): Early infantile developmental and epileptic encephalopathy (ORPHA:1934, frequent)
- SCN1B (sodium voltage-gated channel beta subunit 1): Early infantile developmental and epileptic encephalopathy (ORPHA:1934, frequent)
- SCN2A (sodium voltage-gated channel alpha subunit 2): Self-limited infantile epilepsy (ORPHA:306, frequent); Early infantile developmental and epileptic encephalopathy (ORPHA:1934, frequent)
- SCN8A (sodium voltage-gated channel alpha subunit 8): developmental and epileptic encephalopathy, 13 (OMIM:614558, 1/7); Self-limited infantile epilepsy (ORPHA:306, frequent)
- SIK1 (salt inducible kinase 1): Early infantile developmental and epileptic encephalopathy (ORPHA:1934, frequent)
- SLC1A2 (solute carrier family 1 member 2): developmental and epileptic encephalopathy, 41 (OMIM:617105, 2/3)
- SLC25A22 (solute carrier family 25 member 22): Early infantile developmental and epileptic encephalopathy (ORPHA:1934, frequent)
- SLC32A1 (solute carrier family 32 member 1): Early infantile developmental and epileptic encephalopathy (ORPHA:1934, frequent)
- TRIM8 (tripartite motif containing 8): Early infantile developmental and epileptic encephalopathy (ORPHA:1934, frequent)
- WDR45B (WD repeat domain 45B): neurodevelopmental disorder with spastic quadriplegia and brain abnormalities with or without seizures (OMIM:617977, 1/6)
- WWOX (WW domain containing oxidoreductase): developmental and epileptic encephalopathy, 28 (OMIM:616211, 3/26)

Further genes annotated to more specific terms (1):
OTUD7A

Identifier: HP:0011167
Synonyms: Focal tonic seizures; Local tonic seizures; Localised tonic seizure; Localized tonic seizure; Partial tonic seizure; Partial tonic seizures
Parent terms: is a Focal motor seizure; is a Tonic seizure
Child terms with annotated genes: Focal impaired awareness tonic seizure (1)
